Organism: Mus musculus
Source: miEAA, miRTarBase mature

microRNAs (1):
mmu-miR-181a-5p

microRNA set: Il1a
